Organism: Saccharomyces cerevisiae S288C
Source: Gene Ontology annotations
Aspect: biological process
Evidence codes: IBA biological aspect of ancestor; IEA electronic annotation; IGI genetic interaction; IMP mutant phenotype

Genes annotated directly (4):
- ASE1 (Ase1p): involved in, IGI with KIP1 PMID:16688214; IGI with CIN8 PMID:16688214
- CIN8 (kinesin motor protein CIN8): involved in, IGI with KIP1 PMID:1618897; IMP PMID:1618897; IGI with KIP1 PMID:1618910; IBA
- KIP1 (Kip1p): involved in, IGI with CIN8 PMID:1618897; IGI with CIN8 PMID:1618910; IBA; IEA
- NUD1 (Nud1p): involved in, IMP PMID:22385961

GO term: initial mitotic spindle pole body separation
The release of duplicated mitotic spindle pole bodies (SPBs) that begins with the nucleation of microtubules from each SPB within the nucleus, leading to V-shaped spindle microtubules. Interpolar microtubules that elongate from each pole are interconnected, forming overlapping microtubules. Capturing and antiparallel sliding apart of microtubules promotes the initial separation of the SPB.
Identifier: GO:0000073
Parent terms: is a spindle pole body separation; is a mitotic cell cycle process; part of mitotic spindle formation (spindle phase one); part of mitotic spindle pole body organization
